Organism: Mus musculus
Source: Gene Ontology annotations
Aspect: molecular function
Evidence codes: IEA electronic annotation

Genes annotated directly (2):
- Dkc1 (dyskeratosis congenita 1, dyskerin): enables, IEA
- Rpusd4 (RNA pseudouridylate synthase domain containing 4): enables, IEA

GO term: rRNA pseudouridine synthase activity
Catalysis of the reaction: a uridine in rRNA = a pseudouridine in rRNA. Conversion of uridine in an rRNA molecule to pseudouridine by rotation of the C1'-N-1 glycosidic bond of uridine in RNA to a C1'-C5.
Identifier: GO:0120159
Parent terms: is a pseudouridine synthase activity; is a catalytic activity, acting on RNA
